whole body (part 3 of 4)
Homo sapiens, TISSUES (Jensen lab), knowledge channel; confidence from 1 to 5

The main part of an animal body especially as distinguished from limbs and head.

Identifier: BTO:0001489
Parent terms: is a animal
Child terms with annotated genes: cardiovascular system (901); embryonic structure (3928); sense organ (1685); respiratory system (2718); head (9328); connective tissue (853); gland (9946); hematopoietic system (3463); integument (2664); nervous system (8559); muscular system (1422); skeletal system (1530); viscus (7731); limb (1); trunk (990); urogenital system (9100); immune system (1743); pluripotent stem cell (60)
Aspect: BrendaTissueOBO

Genes annotated directly: confidence 4, UniProtKB-RC, continued:
MPDZ, MPEG1, MPG, MPHOSPH10, MPHOSPH6, MPHOSPH8, MPHOSPH9, MPI, MPLKIP, MPND, MPO, MPP1, MPP2, MPP3, MPP4, MPP7, MPPE1, MPPED1, MPPED2, MPRIP, MPST, MPV17, MPV17L, MPV17L2, MPZ,
MPZL1, MPZL2, MPZL3, MR1, MRAP, MRAP2, MRAS, MRC1, MRC2, MRE11, MREG, MRFAP1, MRFAP1L1, MRGBP, MRGPRD, MRGPRF, MRGPRX2, MRGPRX3, MRI1, MRM1, MRM3, MRO, MROH7, MRPL1, MRPL10,
MRPL11, MRPL12, MRPL13, MRPL14, MRPL15, MRPL16, MRPL17, MRPL18, MRPL19, MRPL2, MRPL20, MRPL22, MRPL23, MRPL24, MRPL27, MRPL28, MRPL3, MRPL30, MRPL32, MRPL33, MRPL34, MRPL35, MRPL36, MRPL37, MRPL38,
MRPL39, MRPL4, MRPL40, MRPL41, MRPL42, MRPL43, MRPL44, MRPL45, MRPL46, MRPL47, MRPL48, MRPL49, MRPL50, MRPL51, MRPL52, MRPL53, MRPL54, MRPL55, MRPL57, MRPL58, MRPL9, MRPS10, MRPS11, MRPS12, MRPS15,
MRPS16, MRPS17, MRPS18A, MRPS18C, MRPS2, MRPS21, MRPS22, MRPS23, MRPS24, MRPS25, MRPS26, MRPS27, MRPS28, MRPS30, MRPS31, MRPS33, MRPS34, MRPS35, MRPS5, MRPS6, MRPS7, MRPS9, MRRF, MRS2, MRTFA,
MRTFB, MRTO4, MS4A1, MS4A10, MS4A12, MS4A14, MS4A15, MS4A2, MS4A3, MS4A4A, MS4A5, MS4A6A, MS4A6E, MS4A7, MS4A8, MSANTD4, MSC, MSH2, MSH3, MSH4, MSH6, MSI1, MSI2, MSL1, MSL2,
MSL3, MSLN, MSMO1, MSMP, MSN, MSR1, MSRA, MSRB1, MSRB2, MSRB3, MSS51, MST1, MST1L, MST1R, MSTN, MSTO1, MSX1, MSX2, MT-ATP6, MT-ATP8, MT-CO1, MT-CO2, MT-CYB, MT-ND1, MT-ND2,
MT-ND4L, MT-ND5, MT-ND6, MT1A, MT1E, MT1F, MT1G, MT1H, MT1M, MT1X, MT2A, MT3, MTA1, MTA2, MTA3, MTAP, MTARC1, MTARC2, MTBP, MTCH1, MTCH2, MTCL1, MTCL2, MTCP1, MTDH,
MTERF1, MTERF2, MTERF3, MTERF4, MTF1, MTF2, MTFMT, MTFP1, MTFR1, MTFR1L, MTFR2, MTG1, MTG2, MTHFD1, MTHFD1L, MTHFD2, MTHFD2L, MTHFR, MTHFS, MTHFSD, MTIF2, MTIF3, MTM1, MTMR1, MTMR12,
MTMR14, MTMR2, MTMR3, MTMR4, MTMR6, MTMR7, MTMR8, MTMR9, MTNAP1, MTNR1A, MTNR1B, MTO1, MTOR, MTPAP, MTPN, MTR, MTRES1, MTREX, MTRF1, MTRF1L, MTRFR, MTRNR2L2, MTRR, MTSS1, MTSS2,
MTTP, MTURN, MTUS1, MTUS2, MTX1, MTX2, MTX3, MUC1, MUC12, MUC13, MUC15, MUC16, MUC17, MUC19, MUC2, MUC20, MUC21, MUC22, MUC3A, MUC4, MUC5AC, MUC5B, MUC6, MUC7, MUCL1,
MUL1, MUM1, MUS81, MUSTN1, MUTYH, MVB12A, MVB12B, MVD, MVK, MVP, MX1, MX2, MXD1, MXD3, MXD4, MXI1, MXRA5, MXRA7, MXRA8, MYADM, MYADML2, MYB, MYBBP1A, MYBL2, MYBPC1,
MYBPC2, MYBPC3, MYBPH, MYC, MYCBP, MYCBP2, MYCL, MYCN, MYCT1, MYD88, MYDGF, MYEF2, MYF5, MYF6, MYH1, MYH10, MYH11, MYH13, MYH14, MYH15, MYH2, MYH3, MYH4, MYH7, MYH7B,
MYH8, MYH9, MYL1, MYL10, MYL11, MYL12A, MYL12B, MYL2, MYL3, MYL4, MYL5, MYL6, MYL6B, MYL7, MYL9, MYLIP, MYLK, MYLK2, MYLK3, MYLK4, MYNN, MYO10, MYO15A, MYO15B, MYO16,
MYO18A, MYO18B, MYO19, MYO1A, MYO1B, MYO1C, MYO1D, MYO1F, MYO1G, MYO1H, MYO3A, MYO3B, MYO5A, MYO5B, MYO5C, MYO6, MYO7A, MYO7B, MYO9A, MYO9B, MYOC, MYOCD, MYOD1, MYOF, MYOG,
MYOM1, MYOM3, MYORG, MYOT, MYOZ2, MYOZ3, MYPN, MYPOP, MYRF, MYRFL, MYRIP, MYSM1, MYT1, MYT1L, MYZAP, MZB1, MZF1, MZT2A, MZT2B, N4BP1, N4BP2, N4BP2L2, N4BP3, NAA10, NAA11,
NAA15, NAA16, NAA20, NAA25, NAA30, NAA35, NAA38, NAA40, NAA50, NAA60, NAAA, NAALADL1, NAALADL2, NAB1, NAB2, NABP1, NABP2, NACA, NACA2, NACAD, NACC1, NACC2, NADK, NADK2, NADSYN1,
NAE1, NAF1, NAGA, NAGK, NAGLU, NAGPA, NAGS, NAIF1, NAIP, NALCN, NALF1, NAMPT, NANOG, NANOGNB, NANOGP1, NANOS1, NANOS2, NANP, NANS, NAP1L1, NAP1L2, NAP1L3, NAP1L4, NAP1L5, NAP1L6P,
NAPA, NAPB, NAPEPLD, NAPG, NAPRT, NAPSA, NARF, NARS1, NARS2, NASP, NAT1, NAT10, NAT14, NAT16, NAT2, NAT9, NAV1, NAV2, NAV3, NAXD, NAXE, NBAS, NBEA, NBEAL1, NBEAL2,
NBL1, NBN, NBPF10, NBPF11, NBPF12, NBPF15, NBPF20, NBPF3, NBPF4, NBPF9, NBR1, NCALD, NCAM1, NCAM2, NCAPD2, NCAPD3, NCAPG, NCAPG2, NCAPH, NCAPH2, NCBP1, NCBP2, NCBP3, NCCRP1, NCDN,
NCEH1, NCF2, NCF4, NCK1, NCK2, NCKAP1, NCKAP1L, NCKIPSD, NCLN, NCMAP, NCOA1, NCOA2, NCOA3, NCOA5, NCOA6, NCOA7, NCOR1, NCOR2, NCR2, NCR3LG1, NCS1, NCSTN, NDC1, NDC80, NDE1,
NDEL1, NDFIP1, NDFIP2, NDN, NDNF, NDOR1, NDP, NDRG1, NDRG2, NDRG3, NDRG4, NDST1, NDST2, NDST3, NDST4, NDUA7_HUMAN, NDUFA1, NDUFA10, NDUFA11, NDUFA12, NDUFA13, NDUFA2, NDUFA5, NDUFA6, NDUFA7,
NDUFA8, NDUFA9, NDUFAB1, NDUFAF1, NDUFAF2, NDUFAF3, NDUFAF4, NDUFAF5, NDUFAF6, NDUFAF7, NDUFB1, NDUFB10, NDUFB11, NDUFB2, NDUFB3, NDUFB4, NDUFB5, NDUFB6, NDUFB7, NDUFB8, NDUFB9, NDUFC1, NDUFC2, NDUFS1, NDUFS2,
NDUFS3, NDUFS4, NDUFS5, NDUFS6, NDUFS7, NDUFS8, NDUFV1, NDUFV2, NDUFV3, NEBL, NECAB1, NECAB2, NECAB3, NECAP1, NECAP2, NECTIN1, NECTIN2, NECTIN3, NECTIN4, NEDD1, NEDD4, NEDD4L, NEDD9, NEFH, NEFM,
NEGR1, NEIL1, NEIL2, NEIL3, NEK1, NEK10, NEK11, NEK2, NEK3, NEK4, NEK5, NEK6, NEK7, NEK8, NEK9, NELFA, NELFB, NELFCD, NELFE, NELL1, NELL2, NEMF, NEMP1, NEMP2, NENF,
NEO1, NES, NET1, NETO1, NETO2, NEU3, NEU4, NEURL1, NEURL1B, NEURL2, NEURL4, NEUROD1, NEUROD2, NEUROD4, NEUROD6, NEUROG1, NEUROG2, NEUROG3, NEXMIF, NEXN, NF1, NF2, NFAM1, NFASC, NFAT5,
NFATC1, NFATC2, NFATC2IP, NFATC3, NFATC4, NFE2, NFE2L1, NFE2L2, NFE2L3, NFIA, NFIB, NFIC, NFIL3, NFIX, NFKB1, NFKB2, NFKBIA, NFKBIB, NFKBID, NFKBIE, NFKBIZ, NFRKB, NFS1, NFU1, NFX1,
NFXL1, NFYA, NFYB, NFYC, NGB, NGDN, NGEF, NGF, NGFR, NGLY1, NGRN, NHEJ1, NHERF1, NHERF2, NHLH1, NHLH2, NHLRC3, NHP2, NHS, NIBAN1, NIBAN2, NICN1, NID1, NID2, NIF3L1,
NIFK, NIM1K, NIN, NINJ1, NINJ2, NINL, NIP7, NIPA1, NIPA2, NIPAL1, NIPAL3, NIPAL4, NIPBL, NIPSNAP1, NIPSNAP2, NIPSNAP3A, NISCH, NIT1, NIT2, NKAIN1, NKAIN2, NKAIN3, NKAIN4, NKAP, NKD1,
NKD2, NKG7, NKIRAS1, NKIRAS2, NKPD1, NKRF, NKTR, NKX1-1, NKX1-2, NKX2-1, NKX2-2, NKX2-3, NKX2-5, NKX2-8, NKX3-1, NKX6-1, NKX6-2, NKX6-3, NLE1, NLGN1, NLGN2, NLGN3, NLGN4X, NLGN4Y, NLK,
NLN, NLRC4, NLRC5, NLRP1, NLRP10, NLRP11, NLRP12, NLRP3, NLRP4, NLRP5, NLRP6, NLRX1, NMB, NMBR, NMD3, NME1, NME2, NME3, NME4, NME5, NME6, NME7, NME8, NME9, NMI,
NMNAT1, NMNAT2, NMNAT3, NMRAL1, NMRK1, NMRK2, NMS, NMT1, NMT2, NMU, NMUR1, NMUR2, NNAT, NNMT, NNT, NOA1, NOAZFP, NOB1, NOC2L, NOC3L, NOC4L, NOD1, NOD2, NODAL, NOG,
NOL10, NOL11, NOL12, NOL3, NOL4, NOL4L, NOL6, NOL7, NOL8, NOL9, NOLC1, NOM1, NOMO1, NOMO2, NONO, NOP10, NOP14, NOP16, NOP2, NOP53, NOP56, NOP58, NOP9, NOS1, NOS1AP,
NOS2, NOS3, NOSIP, NOSTRIN, NOTCH1, NOTCH2NLA, NOTCH4, NOTO, NOTUM, NOVA1, NOVA2, NOX1, NOX3, NOX4, NOX5, NOXA1, NOXO1, NOXRED1, NPAS1, NPAS2, NPAS3, NPAS4, NPAT, NPC1, NPC1L1,
NPC2, NPDC1, NPEPL1, NPEPPS, NPFF, NPFFR1, NPFFR2, NPHP1, NPHP3, NPHP4, NPHS1, NPHS2, NPIPB3, NPL, NPLOC4, NPM1, NPM2, NPM3, NPNT, NPPA, NPPB, NPPC, NPR1, NPR2, NPR3,
NPRL2, NPRL3, NPS, NPSR1, NPTN, NPTX1, NPTX2, NPVF, NPY, NPY1R, NPY2R, NPY4R, NPY5R, NQO1, NQO2, NR0B1, NR0B2, NR1D1, NR1D2, NR1H2, NR1H3, NR1H4, NR1I2, NR1I3, NR2C1,
NR2C2, NR2C2AP, NR2E1, NR2F1, NR2F2, NR2F6, NR3C1, NR3C2, NR4A1, NR4A2, NR4A3, NR5A1, NR5A2, NR6A1, NRAP, NRARP, NRAS, NRBF2, NRBP1, NRBP2, NRCAM, NRDC, NREP, NRF1, NRG1,
NRG2, NRG3, NRG4, NRGN, NRIP1, NRIP2, NRIP3, NRK, NRL, NRN1, NRP1, NRP2, NRROS, NRSN1, NRSN2, NRTN, NRXN1, NRXN2, NRXN3, NSA2, NSD2, NSD3, NSDHL, NSF, NSFL1C,
NSL1, NSMAF, NSMCE1, NSMCE2, NSMCE3, NSMCE4A, NSMF, NSRP1, NSUN2, NSUN3, NSUN4, NSUN6, NSUN7, NT5C, NT5C1A, NT5C1B, NT5C2, NT5C3A, NT5C3B, NT5DC1, NT5DC2, NT5DC3, NT5DC4, NT5E, NT5M,
NTAN1, NTAQ1, NTF3, NTF4, NTHL1, NTM, NTMT1, NTN1, NTN4, NTN5, NTNG1, NTPCR, NTRK1, NTRK2, NTRK3, NTS, NTSR1, NTSR2, NUAK1, NUB1, NUBP1, NUBP2, NUBPL, NUCB1, NUCB2,
NUCKS1, NUCLEOLIN, NUDC, NUDCD1, NUDCD2, NUDT1, NUDT10, NUDT11, NUDT12, NUDT13, NUDT14, NUDT15, NUDT16, NUDT16L1, NUDT18, NUDT2, NUDT21, NUDT22, NUDT3, NUDT4, NUDT5, NUDT6, NUDT7, NUDT8, NUDT9,
NUF2, NUFIP1, NUFIP2, NUGGC, NUMA1, NUMB, NUMBL, NUP107, NUP133, NUP153, NUP155, NUP160, NUP188, NUP205, NUP210, NUP210L, NUP214, NUP35, NUP37, NUP42, NUP43, NUP50, NUP54, NUP58, NUP62,
NUP62CL, NUP85, NUP88, NUP93, NUP98, NUPR1, NUS1, NUSAP1, NUTF2, NUTM1, NVL, NWD1, NXF1, NXF2, NXF2B, NXF3, NXF5, NXN, NXNL1, NXNL2, NXPE1, NXPE2, NXPE3, NXPE4, NXPH1,
NXPH3, NXPH4, NXT1, NXT2, NYAP1, NYAP2, NYNRIN, NYX, OAF, OARD1, OAS1, OAS2, OAS3, OASL, OAT, OAZ1, OAZ3, OBI1, OBSCN, OBSL1, OC90, OCA2, OCIAD1, OCIAD2, OCLM,
OCLN, OCM, OCM2, OCRL, ODAD1, ODAD2, ODAD3, ODAM, ODAPH, ODC1, ODF1, ODF2, ODF2L, ODR4, OFD1, OGA, OGDH, OGDHL, OGFOD1, OGFOD2, OGFOD3, OGFR, OGFRL1, OGG1, OGN,
OGT, OIP5, OIT3, OLA1, OLAH, OLFM1, OLFM2, OLFM3, OLFM4, OLFML1, OLFML2A, OLFML2B, OLFML3, OLIG1, OLIG2, OLIG3, OLR1, OMA1, OMD, OMG, OOSP2, OPA1, OPA3, OPALIN, OPCML,
OPHN1, OPN1LW, OPN1MW2, OPN1SW, OPN3, OPN4, OPRD1, OPRK1, OPRL1, OPRM1, OPRPN, OPTC, OPTN, OR10A3, OR10A4, OR10A5, OR10AD1, OR10C1, OR10J1, OR10J5, OR10S1, OR12D2, OR13A1, OR13C5, OR13J1,
OR1C1, OR1E1, OR1J2, OR1J4, OR1K1, OR1Q1, OR2A5, OR2A7, OR2AG1, OR2AT4, OR2C1, OR2G3, OR2L13, OR2L2, OR2L3, OR2M3, OR2M4, OR2S2, OR2T2, OR2W3, OR2Z1, OR4C13, OR4D1, OR4D5, OR4F6,
OR4K1, OR4M1, OR4M2, OR51B5, OR51E1, OR51E2, OR51G1, OR51S1, OR52B2, OR52D1, OR52E8, OR52H1, OR52I2, OR52K1, OR52N5, OR56A4, OR56B1, OR5A1, OR5A2, OR5B2, OR5C1, OR5H1, OR5H14, OR5K1, OR5L2,
OR5P2, OR5P3, OR6A2, OR6B1, OR6F1, OR6K2, OR6Q1, OR6V1, OR6X1, OR7A10, OR7A17, OR7A5, OR7C1, OR7D4, OR8B8, OR8D1, OR8D2, OR9A2, OR9A4, OR9K2, OR9Q1, ORAI1, ORAI2, ORAI3, ORC2,
ORC3, ORC4, ORC5, ORC6, ORM1, ORM2, ORMDL1, ORMDL2, ORMDL3, OS9, OSBP, OSBP2, OSBPL10, OSBPL11, OSBPL1A, OSBPL2, OSBPL3, OSBPL5, OSBPL6, OSBPL7, OSBPL8, OSBPL9, OSCP1, OSER1, OSGEP,
OSGEPL1, OSGIN1, OSGIN2, OSM, OSMR, OSR1, OSR2, OSTC, OSTF1, OSTM1, OSTN, OTC, OTOA, OTOF, OTOG, OTOGL, OTOR, OTOS, OTP, OTUB1, OTUB2, OTUD3, OTUD4, OTUD5, OTUD6A,
OTUD6B, OTUD7A, OTUD7B, OTULIN, OTX1, OTX2, OVCA2, OVGP1, OVOL1, OVOL2, OXA1L, OXCT1, OXCT2, OXER1, OXGR1, OXLD1, OXNAD1, OXR1, OXSM, OXSR1, OXT, OXTR, P14, P2RX1, P2RX2,
P2RX3, P2RX4, P2RX5, P2RX6, P2RX7, P2RY1, P2RY10, P2RY11, P2RY12, P2RY13, P2RY14, P2RY2, P2RY4, P2RY6, P2RY8, P3H1, P3H2, P3H3, P3H4, P4HA1, P4HA2, P4HA3, P4HB, P4HTM, PA2G4,
PAAF1, PABPC1, PABPC1L2A, PABPC3, PABPC4, PABPC4L, PABPC5, PABPN1, PABPN1L, PACC1, PACRG, PACS1, PACS2, PACSIN1, PACSIN2, PACSIN3, PADI1, PADI2, PADI3, PADI4, PAEP, PAF1, PAFAH1B1, PAFAH1B2, PAFAH1B3,
PAFAH2, PAG1, PAGE1, PAGR1, PAH, PAICS, PAIP1, PAIP2, PAIP2B, PAK1, PAK1IP1, PAK2, PAK3, PAK4, PAK5, PAK6, PALB2, PALD1, PALLD, PALM, PALM2AKAP2, PALM3, PALMD, PALS1, PALS2,
PAM, PAM16, PAMR1, PAN2, PAN3, PANK1, PANK2, PANK3, PANK4, PANX1, PANX2, PAOX, PAPLN, PAPOLA, PAPOLB, PAPOLG, PAPPA, PAPPA-AS1, PAPPA2, PAPSS1, PAPSS2, PAQR3, PAQR4, PAQR5, PAQR6,
PAQR7, PAQR8, PAQR9, PARD3, PARD3B, PARD6A, PARD6B, PARD6G, PARG, PARK7, PARL, PARM1, PARN, PARP1, PARP10, PARP11, PARP12, PARP14, PARP15, PARP16, PARP2, PARP3, PARP4, PARP6, PARP8,
PARP9, PARPBP, PARS2, PARVA, PARVB, PARVG, PASD1, PASK, PATE1, PATJ, PATL1, PATZ1, PAWR, PAX1, PAX2, PAX3, PAX4, PAX5, PAX6, PAX8, PAX9, PAXBP1, PAXIP1, PAXX, PBK,
PBLD, PBRM1, PBX1, PBX2, PBX3, PBX4, PBXIP1, PC, PCBD1, PCBD2, PCBP1, PCBP2, PCBP3, PCBP4, PCCA, PCCB, PCDH1, PCDH10, PCDH11X, PCDH11Y, PCDH12, PCDH15, PCDH17, PCDH18, PCDH19,
PCDH20, PCDH8, PCDH9, PCDHA1, PCDHA10, PCDHA11, PCDHA12, PCDHA13, PCDHA2, PCDHA3, PCDHA4, PCDHA5, PCDHA6, PCDHA7, PCDHA8, PCDHA9, PCDHAC1, PCDHAC2, PCDHB1, PCDHB10, PCDHB11, PCDHB12, PCDHB13, PCDHB14, PCDHB15,
PCDHB16, PCDHB3, PCDHB5, PCDHB6, PCDHB7, PCDHB8, PCDHGA1, PCDHGA10, PCDHGA11, PCDHGA12, PCDHGA2, PCDHGA3, PCDHGA4, PCDHGA5, PCDHGA6, PCDHGA7, PCDHGA8, PCDHGA9, PCDHGB1, PCDHGB2, PCDHGB3, PCDHGB4, PCDHGB6, PCDHGB7, PCDHGC3,
PCDHGC4, PCDHGC5, PCF11, PCGF1, PCGF2, PCGF5, PCGF6, PCID2, PCIF1, PCK1, PCK2, PCLAF, PCLO, PCM1, PCMT1, PCMTD1, PCMTD2, PCNA, PCNP, PCNT, PCNX1, PCNX2, PCNX4, PCOLCE, PCOLCE2,
PCP2, PCP4, PCSK1, PCSK1N, PCSK2, PCSK4, PCSK5, PCSK6, PCSK7, PCSK9, PCTP, PCYOX1, PCYOX1L, PCYT1A, PCYT1B, PCYT2, PDAP1, PDC, PDCD10, PDCD11, PDCD1LG2, PDCD2, PDCD2L, PDCD4, PDCD5,
PDCD6, PDCD6IP, PDCD7, PDCL, PDCL3, PDE10A, PDE11A, PDE12, PDE1A, PDE1B, PDE1C, PDE2A, PDE3A, PDE3B, PDE4A, PDE4B, PDE4C, PDE4D, PDE4DIP, PDE5A, PDE6A, PDE6B, PDE6C, PDE6D, PDE6G,
PDE6H, PDE7A, PDE7B, PDE8A, PDE8B, PDE9A, PDF, PDGFB, PDGFC, PDGFD, PDGFRA, PDGFRB, PDGFRL, PDHA1, PDHA2, PDHB, PDHX, PDIA2, PDIA3, PDIA4, PDIA5, PDIA6, PDIK1L, PDILT, PDK1,
PDK2, PDK3, PDK4, PDLIM1, PDLIM2, PDLIM3, PDLIM4, PDLIM5, PDLIM7, PDP1, PDP2, PDPK1, PDPN, PDPR, PDRG1, PDS5A, PDS5B, PDSS1, PDSS2, PDX1, PDXDC1, PDXK, PDXP, PDYN, PDZD11,
PDZD2, PDZD4, PDZD7, PDZD8, PDZK1IP1, PDZRN3, PDZRN4, PEA15, PEAK3, PEAR1, PEBP1, PEBP4, PECR, PEF1, PEG10, PEG3, PELI1, PELI2, PELI3, PELO, PELP1, PEMT, PENK, PEPD, PER1,
PER2, PERM1, PERP, PES1, PEX1, PEX10, PEX11A, PEX11G, PEX12, PEX13, PEX14, PEX16, PEX19, PEX2, PEX26, PEX3, PEX5, PEX5L, PEX6, PEX7, PF4, PFAS, PFDN1, PFDN2, PFDN4,
PFDN5, PFKFB1, PFKFB2, PFKFB3, PFKFB4, PFKL, PFKM, PFKP, PFN1, PFN2, PFN4, PGA3, PGA4, PGA5, PGAM1, PGAM2, PGAM5, PGAP1, PGAP2, PGAP3, PGAP4, PGAP6, PGBD1, PGBD5, PGC,
PGD, PGF, PGGHG, PGGT1B, PGK1, PGK2, PGLS, PGLYRP1, PGLYRP2, PGLYRP4, PGM1, PGM2, PGM2L1, PGM3, PGPEP1, PGR, PGRMC1, PGRMC2, PGS1, PHACTR1, PHACTR2, PHACTR3, PHACTR4, PHAX, PHB1,
PHB2, PHC1, PHC2, PHC3, PHETA1, PHETA2, PHEX, PHF1, PHF10, PHF12, PHF13, PHF14, PHF19, PHF2, PHF20, PHF20L1, PHF21A, PHF21B, PHF23, PHF24, PHF3, PHF5A, PHF6, PHF7, PHF8,
PHGDH, PHIP, PHKA1, PHKA2, PHKB, PHKG1, PHKG2, PHLDA1, PHLDA2, PHLDA3, PHLDB1, PHLDB2, PHLDB3, PHLPP1, PHLPP2, PHOSPHO1, PHOSPHO2, PHOX2A, PHOX2B, PHPT1, PHRF1, PHTF1, PHTF2, PHYH, PHYHD1,
PHYHIP, PHYHIPL, PHYKPL, PI15, PI16, PI3, PI4K2A, PI4K2B, PI4KA, PI4KB, PIANP, PIAS1, PIAS2, PIAS4, PIBF1, PICALM, PICK1, PID1, PIDD1, PIEZO1, PIEZO2, PIF1, PIGA, PIGB, PIGC,
PIGF, PIGG, PIGH, PIGK, PIGL, PIGM, PIGN, PIGO, PIGP, PIGR, PIGS, PIGT, PIGU, PIGV, PIGW, PIGX, PIGY, PIGZ, PIH1D1, PIH1D2, PIK3AP1, PIK3C2A, PIK3C2B, PIK3C2G, PIK3C3,
PIK3CA, PIK3CD, PIK3CG, PIK3IP1, PIK3R1, PIK3R2, PIK3R3, PIK3R5, PIKFYVE, PILRA, PILRB, PIM1, PIM2, PIM3, PIMREG, PIN1, PIN4, PINLYP, PINX1, PIP, PIP4K2A, PIP4K2B, PIP4K2C, PIP4P1, PIP4P2,
PIP5K1A, PIP5K1B, PIP5K1C, PIP5KL1, PIPOX, PIR, PIRT, PISD, PITHD1, PITPNA, PITPNB, PITPNC1, PITPNM1, PITPNM2, PITPNM3, PITRM1, PITX1, PITX2, PITX3, PIWIL1, PIWIL2, PIWIL4, PJA1, PJA2, PKD1L1,
PKD1L1-AS1, PKD1L2, PKD2, PKD2L1, PKD2L2, PKDCC, PKDREJ, PKHD1, PKHD1L1, PKIA, PKIB, PKIG, PKLR, PKM, PKMYT1, PKN1, PKN2, PKN3, PKNOX1, PKNOX2, PKP1, PKP2, PKP3, PKP4, PLA1A,
PLA2G10, PLA2G12A, PLA2G15, PLA2G1B, PLA2G2A, PLA2G2D, PLA2G2F, PLA2G3, PLA2G4A, PLA2G4B, PLA2G4C, PLA2G4D, PLA2G4E, PLA2G4F, PLA2G5, PLA2G6, PLA2G7, PLA2R1, PLAA, PLAAT2, PLAAT3, PLAAT4, PLAAT5, PLAC8, PLAC9,
PLAG1, PLAGL1, PLAGL2, PLAT, PLAU, PLAUR, PLB1, PLBD1, PLBD2, PLCB1, PLCB2, PLCB3, PLCB4, PLCD1, PLCD3, PLCD4, PLCE1, PLCG1, PLCG2, PLCH1, PLCH2, PLCL1, PLCL2, PLCXD1, PLCXD3,
PLD1, PLD2, PLD3, PLD5, PLD6, PLEC, PLEK, PLEK2, PLEKHA1, PLEKHA3, PLEKHA4, PLEKHA5, PLEKHA7, PLEKHA8, PLEKHB1, PLEKHB2, PLEKHF1, PLEKHF2, PLEKHG1, PLEKHG2, PLEKHG3, PLEKHG4, PLEKHG4B, PLEKHG5, PLEKHG6,
PLEKHG7, PLEKHH1, PLEKHH2, PLEKHH3, PLEKHM1, PLEKHM2, PLEKHM3, PLEKHN1, PLEKHO1, PLG, PLGLB1, PLGLB2, PLGRKT, PLIN1, PLIN2, PLIN3, PLIN4, PLIN5, PLK1, PLK2, PLK3, PLK4, PLK5, PLLP, PLN,
PLOD1, PLOD2, PLOD3, PLP1, PLP2, PLPBP, PLPP1, PLPP2, PLPP3, PLPP4, PLPP5, PLPP6, PLPP7, PLPPR3, PLRG1, PLS1, PLS3, PLSCR1, PLSCR2, PLSCR3, PLSCR4, PLTP, PLVAP, PLXDC1, PLXDC2,
PLXNA1, PLXNA2, PLXNA3, PLXNA4, PLXNB1, PLXNB2, PLXNB3, PLXNC1, PLXND1, PM20D1, PM20D2, PMAIP1, PMCH, PMEL, PMEPA1, PMF1, PMFBP1, PML, PMM1, PMM2, PMP2, PMP22, PMPCA, PMPCB, PMS1,
PMS2, PMVK, PNCK, PNISR, PNKD, PNKP, PNLDC1, PNLIP, PNLIPRP1, PNMA1, PNMA2, PNMA3, PNMA5, PNMT, PNN, PNO1, PNOC, PNP, PNPLA1, PNPLA2, PNPLA3, PNPLA4, PNPLA5, PNPLA6, PNPLA7,
PNPLA8, PNPO, PNPT1, PNRC1, PNRC2, POC1A, POC1B, POC5, PODN, PODNL1, PODXL, PODXL2, POF1B, POFUT1, POFUT2, POFUT3, POFUT4, POGK, POGLUT1, POGLUT2, POGLUT3, POGZ, POLA2, POLB, POLD1,
POLD2, POLD3, POLD4, POLDIP3, POLE, POLE2, POLE3, POLE4, POLG, POLG2, POLH, POLI, POLK, POLL, POLM, POLN, POLQ, POLR1A, POLR1B, POLR1C, POLR1D, POLR1E, POLR1F, POLR1G, POLR2A,
POLR2B, POLR2C, POLR2D, POLR2E, POLR2F, POLR2G, POLR2H, POLR2I, POLR2J, POLR2J2, POLR2J3, POLR2K, POLR2L, POLR2M, POLR3A, POLR3B, POLR3D, POLR3E, POLR3F, POLR3G, POLR3GL, POLR3H, POLR3K, POLRMT, POM121,
POM121C, POMC, POMGNT1, POMGNT2, POMP, POMT1, POMT2, PON1, PON2, PON3, POP1, POP4, POP5, POP7, POPDC1, POPDC2, POPDC3, POR, PORCN, POSTN, POT1, POTED, POTEE, POTEI, POU1F1,
POU2AF1, POU2AF3, POU2F1, POU2F2, POU2F3, POU3F2, POU3F3, POU3F4, POU4F1, POU4F2, POU5F1B, POU5F2, POU6F1, POU6F2, PP2D1, PPA1, PPA2, PPAN, PPARA, PPARD, PPARG, PPARGC1A, PPARGC1B, PPAT, PPBP,
PPCDC, PPCS, PPDPF, PPDPFL, PPEF1, PPEF2, PPFIA1, PPFIA2, PPFIA3, PPFIA4, PPFIBP1, PPFIBP2, PPHLN1, PPIA, PPIB, PPIC, PPID, PPIE, PPIF, PPIG, PPIH, PPIL1, PPIL2, PPIL3, PPIL4,
PPIL6, PPIP5K1, PPIP5K2, PPL, PPM1A, PPM1B, PPM1D, PPM1E, PPM1F, PPM1G, PPM1H, PPM1J, PPM1K, PPM1L, PPM1M, PPM1N, PPME1, PPOX, PPP1CA, PPP1CB, PPP1CC, PPP1R12A, PPP1R12B, PPP1R12C, PPP1R13B,
PPP1R13L, PPP1R14A, PPP1R14B, PPP1R14C, PPP1R14D, PPP1R15A, PPP1R15B, PPP1R16A, PPP1R16B, PPP1R17, PPP1R1A, PPP1R1B, PPP1R1C, PPP1R2, PPP1R21, PPP1R26, PPP1R27, PPP1R35, PPP1R36, PPP1R37, PPP1R3A, PPP1R3B, PPP1R3C, PPP1R3D, PPP1R3E,
PPP1R3F, PPP1R3G, PPP1R42, PPP1R7, PPP1R8, PPP1R9A, PPP2CA, PPP2CB, PPP2R1A, PPP2R1B, PPP2R2A, PPP2R2B, PPP2R2C, PPP2R2D, PPP2R3A, PPP2R3B, PPP2R3C, PPP2R5A, PPP2R5B, PPP2R5C, PPP2R5D, PPP2R5E, PPP3CA, PPP3CB, PPP3CC,
PPP3R1, PPP3R2, PPP4C, PPP4R1, PPP4R2, PPP4R3A, PPP4R3B, PPP4R4, PPP5C, PPP6C, PPP6R1, PPP6R2, PPP6R3, PPRC1, PPT1, PPT2, PPTC7, PPWD1, PPY, PQBP1, PRAC1, PRADC1, PRAF2, PRAM1, PRAME,
PRAP1, PRB4, PRCC, PRCD, PRCP, PRDM10, PRDM11, PRDM14, PRDM15, PRDM16, PRDM2, PRDM4, PRDM5, PRDM8, PRDM9, PRDX1, PRDX2, PRDX3, PRDX4, PRDX5, PRDX6, PREB, PRECSIT, PRELID1, PRELID2,
PRELID3A, PRELID3B, PRELP, PREP, PREPL, PREX1, PREX2, PRF1, PRG2, PRG4, PRH1, PRH2, PRICKLE1, PRICKLE2, PRICKLE3, PRICKLE4, PRIM1, PRIMPOL, PRIP1_HUMAN, PRKAA1, PRKAA2, PRKAB1, PRKACA, PRKACB, PRKACG,
PRKAG1, PRKAG2, PRKAG3, PRKAR1A, PRKAR1B, PRKAR2A, PRKAR2B, PRKCA, PRKCB, PRKCD, PRKCG, PRKCH, PRKCI, PRKCQ, PRKCSH, PRKCZ, PRKD1, PRKD2, PRKD3, PRKDC, PRKG1, PRKG2, PRKN, PRKRA, PRKRIP1,
PRKX, PRL, PRLH, PRLR, PRM1, PRM2, PRMT1, PRMT2, PRMT2IP, PRMT3, PRMT5, PRMT6, PRMT7, PRMT8, PRMT9, PRND, PRNP, PRNT, PROC, PROCA1, PROCR, PRODH, PROK1, PROK2, PROKR1,
PROKR2, PROM1, PROM2, PRORP, PROS1, PROX1, PROX2, PROZ, PRP4K, PRPF18, PRPF19, PRPF38A, PRPF38B, PRPF39, PRPF4, PRPF40A, PRPF40B, PRPF6, PRPF8, PRPH, PRPH2, PRPS1, PRPS1L1, PRPS2, PRPSAP1,
PRPSAP2, PRR11, PRR12, PRR13, PRR15, PRR16, PRR27, PRR4, PRR5, PRR5L, PRR7, PRRC1, PRRC2B, PRRC2C, PRRG1, PRRG3, PRRG4, PRRT2, PRRT3, PRRX2, PRSS1, PRSS12, PRSS16, PRSS21, PRSS22,
PRSS23, PRSS27, PRSS3, PRSS33, PRSS35, PRSS36, PRSS37, PRSS38, PRSS50, PRSS54, PRSS55, PRSS57, PRSS58, PRSS8, PRTFDC1, PRTN3, PRUNE1, PRUNE2, PRX, PRXL2A, PRXL2B, PSAP, PSAPL1, PSAT1, PSCA,
PSD, PSD2, PSD3, PSD4, PSEN1, PSEN2, PSENEN, PSG1, PSG11, PSG2, PSG3, PSG4, PSG5, PSG6, PSG8, PSG9, PSIP1, PSKH1, PSMA1, PSMA2, PSMA3, PSMA4, PSMA5, PSMA6, PSMA7,
PSMA8, PSMB1, PSMB10, PSMB2, PSMB3, PSMB4, PSMB5, PSMB6, PSMB7, PSMC1, PSMC2, PSMC3, PSMC3IP, PSMC4, PSMC5, PSMC6, PSMD1, PSMD10, PSMD11, PSMD12, PSMD13, PSMD14, PSMD2, PSMD3, PSMD4,
PSMD5, PSMD6, PSMD7, PSMD8, PSMD9, PSME1, PSME2, PSME3, PSME3IP1, PSME4, PSMF1, PSMG1, PSMG2, PSORS1C2, PSPC1, PSPH, PSRC1, PSTK, PSTPIP1, PSTPIP2, PTAFR, PTAR1, PTBP1, PTBP2, PTBP3,
PTCD1, PTCD2, PTCD3, PTCH1, PTCHD1, PTCHD3, PTCHD4, PTCRA, PTDSS1, PTDSS2, PTEN, PTER, PTGDR, PTGDR2, PTGDS, PTGER1, PTGER2, PTGER3, PTGER4, PTGES, PTGES2, PTGES3, PTGES3L-AARSD1, PTGFR, PTGFRN,
PTGIR, PTGIS, PTGR1, PTGR2, PTGR3, PTGS1, PTGS2, PTH1R, PTH2, PTH2R, PTHLH, PTK2, PTK2B, PTK6, PTK7, PTMA, PTMS, PTN, PTOV1, PTP4A1, PTP4A2, PTP4A3, PTPA, PTPDC1, PTPMT1,
PTPN1, PTPN11, PTPN12, PTPN13, PTPN14, PTPN18, PTPN2, PTPN20, PTPN21, PTPN22, PTPN23, PTPN3, PTPN4, PTPN5, PTPN6, PTPN7, PTPN9, PTPRA, PTPRB, PTPRC, PTPRCAP, PTPRD, PTPRE, PTPRF, PTPRG,
PTPRJ, PTPRK, PTPRM, PTPRN, PTPRN2, PTPRO, PTPRR, PTPRS, PTPRT, PTPRU, PTPRZ1, PTRH1, PTRH2, PTRHD1, PTS, PTTG1, PTTG1IP, PTX3, PUDP, PUF60, PUM1, PUM2, PUM3, PURA, PURB,
PURG, PUS1, PUS10, PUS3, PUS7, PUS7L, PUSL1, PVALB, PVR, PVRIG, PWP1, PWP2, PWWP2B, PWWP3B, PXDC1, PXDN, PXDNL, PXMP2, PXMP4, PXN, PXT1, PXYLP1, PYCARD, PYCR1, PYCR2,
PYCR3, PYDC1, PYGB, PYGL, PYGM, PYGO1, PYGO2, PYHIN1, PYM1, PYROXD1, PYROXD2, PYURF, PYY, PZP, Q02387_HUMAN, Q2LD45_HUMAN, Q86TU3_HUMAN, Q96MC4_HUMAN, QARS, QCR10_HUMAN, QDPR, QKI, QPCT, QPCTL, QPRT,
QRFPR, QRICH1, QRSL1, QSOX1, QSOX2, QTGAL, QTMAN, QTRT1, QTRT2, R3HCC1, R3HCC1L, R3HDM1, R3HDM2, R3HDM4, RAB10, RAB11A, RAB11B, RAB11FIP1, RAB11FIP2, RAB11FIP3, RAB11FIP4, RAB11FIP5, RAB12, RAB13, RAB14,
RAB15, RAB17, RAB18, RAB1A, RAB1B, RAB20, RAB21, RAB22A, RAB23, RAB24, RAB25, RAB26, RAB27A, RAB27B, RAB28, RAB29, RAB2A, RAB2B, RAB30, RAB31, RAB32, RAB33A, RAB33B, RAB34, RAB35,
RAB37, RAB38, RAB39A, RAB39B, RAB3A, RAB3B, RAB3C, RAB3D, RAB3GAP1, RAB3GAP2, RAB3IL1, RAB3IP, RAB40A, RAB40B, RAB40C, RAB42, RAB43, RAB4A, RAB4B, RAB5A, RAB5B, RAB5C, RAB6A, RAB6B, RAB6C,
RAB7A, RAB8A, RAB8B, RAB9A, RAB9B, RABAC1, RABEP1, RABEP2, RABEPK, RABGAP1, RABGEF1, RABGGTA, RABGGTB, RABIF, RABL2A, RABL2B, RABL3, RABL6, RAC1, RAC2, RAC3, RACGAP1, RACK1, RAD1, RAD17,
RAD18, RAD21, RAD23A, RAD23B, RAD50, RAD51, RAD51B, RAD51D, RAD52, RAD54B, RAD54L, RAD54L2, RAD9A, RAD9B, RADIL, RADX, RAE1, RAET1E, RAF1, RAG1, RAG2, RAI1, RAI14, RAI2, RALA,
RALB, RALBP1, RALGAPA1, RALGAPA2, RALGAPB, RALGDS, RALGPS1, RALGPS2, RALY, RALYL, RAMAC, RAMP1, RAMP2, RAMP3, RAN, RANBP1, RANBP10, RANBP17, RANBP2, RANBP3, RANBP3L, RANBP6, RANBP9, RANGAP1, RANGRF,
RAP1A, RAP1B, RAP1GAP, RAP1GAP2, RAP1GDS1, RAP2A, RAP2B, RAP2C, RAPGEF1, RAPGEF2, RAPGEF3, RAPGEF4, RAPGEF5, RAPGEF6, RAPGEFL1, RAPH1, RAPSN, RARA, RARB, RARG, RARRES1, RARRES2, RARS1, RARS2, RASA1,
RASA2, RASA3, RASA4, RASAL1, RASAL2, RASAL3, RASD1, RASD2, RASEF, RASGEF1A, RASGEF1C, RASGRF1, RASGRF2, RASGRP1, RASGRP2, RASGRP3, RASGRP4, RASIP1, RASL10A, RASL10B, RASL11B, RASL12, RASSF1, RASSF2, RASSF4,
RASSF6, RASSF7, RASSF8, RASSF9, RAVER1, RAVER2, RAX, RAX2, RB1, RB1CC1, RBAK, RBBP4, RBBP5, RBBP6, RBBP7, RBBP8, RBBP8NL, RBBP9, RBCK1, RBFA, RBFOX2, RBFOX3, RBIS, RBKS, RBL1,
RBL2, RBM10, RBM11, RBM12, RBM12B, RBM14, RBM14-RBM4, RBM15, RBM15B, RBM17, RBM18, RBM19, RBM22, RBM23, RBM24, RBM25, RBM26, RBM27, RBM28, RBM3, RBM33, RBM34, RBM38, RBM39, RBM4,
RBM41, RBM42, RBM43, RBM44, RBM46, RBM47, RBM48, RBM4B, RBM5, RBM6, RBM7, RBMS1, RBMS2, RBMS3, RBMX, RBMX2, RBMXL1, RBMXL2, RBMXL3, RBMY1A1, RBMY1D, RBMY1F, RBMY1J, RBP1, RBP2,
RBP4, RBP5, RBP7, RBPJ, RBPMS, RBPMS2, RBSN, RBX1, RC3H1, RC3H2, RCAN1, RCAN2, RCAN3, RCBTB1, RCBTB2, RCC1, RCC1L, RCC2, RCCD1, RCE1, RCHY1, RCL1, RCN1, RCN2, RCN3,
RCOR1, RCOR2, RCOR3, RCSD1, RCVRN, RD3, RDH10, RDH11, RDH12, RDH14, RDH16, RDH5, RDH8, RDX, REC114, REC8, RECK, RECQL, RECQL5, REEP1, REEP2, REEP3, REEP4, REEP5, REEP6,
REG1A, REG1B, REG3A, REG3G, REG4, REL, RELA, RELB, RELL1, RELL2, RELN, RELT, REM1, REM2, REN, RENBP, REP15, REPIN1, REPS1, REPS2, RER1, RERE, RERG, RERGL, RESP18,
REST, RET, RETN, RETNLB, RETREG1, RETREG2, RETREG3, RETSAT, REV1, REV3L, REXO1, REXO1L1P, REXO2, REXO4, RFC1, RFC3, RFC4, RFC5, RFESD, RFFL, RFK, RFLNA, RFLNB, RFPL1, RFPL2,
RFPL3, RFPL4B, RFT1, RFTN1, RFTN2, RFWD3, RFX1, RFX2, RFX3, RFX4, RFX5, RFX6, RFX7, RFX8, RFXANK, RFXAP, RGCC, RGL1, RGL2, RGL3, RGL4, RGMA, RGMB, RGN, RGP1,
RGPD1, RGPD2, RGPD4, RGPD5, RGPD6, RGPD8, RGR, RGS1, RGS10, RGS11, RGS12, RGS13, RGS14, RGS16, RGS17, RGS18, RGS19, RGS2, RGS20, RGS21, RGS22, RGS3, RGS4, RGS5, RGS6,
RGS7, RGS7BP, RGS8, RGS9, RGS9BP, RGSL1, RHAG, RHBDD1, RHBDD3, RHBDF1, RHBDF2, RHBDL2, RHBDL3, RHBG, RHCE, RHCG, RHD, RHEB, RHEBL1, RHNO1, RHO, RHOA, RHOB, RHOBTB1, RHOBTB2,
RHOBTB3, RHOC, RHOD, RHOF, RHOG, RHOJ, RHOQ, RHOT1, RHOT2, RHOU, RHOXF1, RHOXF2, RHPN1, RHPN2, RIBC2, RIC1, RIC3, RIC8A, RIC8B, RICTOR, RIDA, RIF1, RIGI, RILP, RILPL1,
RILPL2, RIMBP2, RIMKLA, RIMKLB, RIMS1, RIMS2, RIMS3, RIMS4, RIN1, RIN2, RIN3, RINL, RINT1, RIOK1, RIOK2, RIOK3, RIPK1, RIPK2, RIPK3, RIPK4, RIPOR1, RIPOR2, RIPPLY3, RIT1, RIT2,
RITA1, RLBP1, RLF, RLIG1, RLIM, RLN1, RLN2, RMC1, RMDN1, RMDN2, RMDN3, RMI1, RMI2, RMND1, RMP64, RNASE1, RNASE10, RNASE11, RNASE13, RNASE2, RNASE3, RNASE4, RNASE6, RNASE7, RNASE9,
RNASEH1, RNASEH2A, RNASEH2B, RNASEH2C, RNASEK, RNASEL, RNASET2, RND1, RND2, RND3, RNF10, RNF103, RNF11, RNF111, RNF112, RNF113A, RNF113B, RNF114, RNF115, RNF121, RNF122, RNF123, RNF125, RNF126, RNF128,
RNF13, RNF130, RNF133, RNF135, RNF138, RNF139, RNF14, RNF141, RNF144A, RNF144B, RNF145, RNF146, RNF148, RNF149, RNF150, RNF152, RNF157, RNF166, RNF167, RNF168, RNF169, RNF17, RNF170, RNF175, RNF180,
RNF181, RNF182, RNF183, RNF185, RNF186, RNF187, RNF19A, RNF19B, RNF2, RNF20, RNF207, RNF208, RNF212, RNF213, RNF214, RNF216, RNF217, RNF220, RNF223, RNF24, RNF25, RNF26, RNF31, RNF32, RNF34,
RNF38, RNF4, RNF40, RNF41, RNF43, RNF44, RNF5, RNF6, RNF7, RNF8, RNFT1, RNFT2, RNGTT, RNH1, RNLS, RNMT, RNPC3, RNPEP, RNPEPL1, RNPS1, RO60, ROBO1, ROBO2, ROBO4, ROCK1,
ROCK2, ROGDI, ROM1, ROMO1, ROPN1, ROPN1B, ROPN1L, ROR1, ROR2, RORA, RORB, RORC, RP1, RP1L1, RP2, RP9, RPA1, RPA2, RPA3, RPAIN, RPAP1, RPAP2, RPE, RPE65, RPF1,
RPF2, RPGR, RPGRIP1, RPGRIP1L, RPH3A, RPH3AL, RPIA, RPL10, RPL10A, RPL10L, RPL11, RPL12, RPL13, RPL13A, RPL14, RPL15, RPL17, RPL18, RPL18A, RPL19, RPL21, RPL22, RPL22L1, RPL23, RPL23A,
RPL24, RPL26, RPL26L1, RPL27, RPL27A, RPL28, RPL29, RPL3, RPL30, RPL31, RPL32, RPL34, RPL35, RPL35A, RPL36, RPL36A, RPL36AL, RPL37, RPL37A, RPL38, RPL39, RPL39L, RPL3L, RPL4, RPL41,
RPL5, RPL6, RPL7, RPL7A, RPL7L1, RPL8, RPL9, RPLP0, RPLP1, RPLP2, RPN1, RPN2, RPP14, RPP25, RPP25L, RPP30, RPP38, RPP38-DT, RPP40, RPRD1A, RPRD1B, RPRM, RPRML, RPS10, RPS11,
RPS12, RPS13, RPS14, RPS15, RPS15A, RPS16, RPS17, RPS19, RPS19BP1, RPS2, RPS20, RPS21, RPS23, RPS24, RPS25, RPS26, RPS27, RPS27A, RPS27L, RPS28, RPS29, RPS3, RPS3A, RPS4X, RPS4Y1,
RPS5, RPS6, RPS6KA1, RPS6KA2, RPS6KA3, RPS6KA4, RPS6KA5, RPS6KA6, RPS6KB1, RPS6KB2, RPS6KC1, RPS6KL1, RPS7, RPS8, RPSA, RPTN, RPTOR, RPUSD1, RPUSD2, RPUSD3, RPUSD4, RRAD, RRAGA, RRAGB, RRAGC,
RRAGD, RRAS, RRAS2, RRBP1, RREB1, RRH, RRM1, RRM2, RRM2B, RRN3, RRP1, RRP12, RRP15, RRP1B, RRP36, RRP7A, RRP8, RRP9, RRS1, RS1, RSAD1, RSBN1, RSBN1L, RSF1, RSL1D1,
RSL24D1, RSPH1, RSPH4A, RSPH6A, RSPH9, RSPO1, RSPO2, RSPO3, RSPRY1, RSRC1, RSRC2, RSU1, RTBDN, RTCA, RTCB, RTEL1, RTF1, RTKN, RTKN2, RTL10, RTL4, RTN1, RTN2, RTN3, RTN4,
RTN4IP1, RTN4R, RTN4RL1, RTP1, RTP2, RTP4, RTP5, RTRAF, RTTN, RUBCN, RUFY1, RUFY2, RUFY3, RUFY4, RUNDC3A, RUNX1, RUNX1T1, RUNX2, RUNX3, RUSC1, RUSC2, RUSF1, RUVBL1, RUVBL2, RWDD3,
RXFP1, RXFP3, RXFP4, RXRA, RXRB, RXRG, RXYLT1, RYBP, RYK, RYR1, RYR2, RYR3, S100A1, S100A10, S100A11, S100A12, S100A13, S100A14, S100A16, S100A2, S100A3, S100A4, S100A5, S100A6, S100A7,
S100A7A, S100A8, S100A9, S100B, S100P, S100PBP, S100Z, S1PR1, S1PR2, S1PR3, S1PR4, S1PR5, SAA1, SAA2, SAA4, SAAL1, SAC3D1, SACK1D, SACK1G, SACK1H, SACM1L, SACS, SAE1, SAFB, SAFB2,
SAG, SALL1, SALL2, SAMD1, SAMD11, SAMD4A, SAMD4B, SAMD8, SAMD9, SAMD9L, SAMHD1, SAMM50, SAMSN1, SAP130, SAP18, SAP25, SAP30, SAP30BP, SAP30L, SAPCD2, SAR1A, SAR1B, SARAF, SARDH, SARM1,
SARNP, SARS1, SARS2, SART1, SART3, SASH1, SASH3, SASS6, SAT1, SAT2, SATB1, SATB2, SATL1, SAV1, SAXO1, SAXO4, SAXO6, SAYSD1, SBDS, SBF1, SBF2, SBNO1, SBNO2, SBSN, SBSPON,
SC5D, SCAF1, SCAF11, SCAF4, SCAF8, SCAI, SCAMP2, SCAMP3, SCAMP4, SCAMP5, SCAND1, SCAND3, SCAP, SCAPER, SCARA3, SCARA5, SCARB1, SCARB2, SCARF1, SCARF2, SCCPDH, SCD, SCD5, SCEL, SCFD1,
SCFD2, SCG2, SCG3, SCG5, SCGB1A1, SCGB1D1, SCGB1D2, SCGB2A1, SCGB3A1, SCGB3A2, SCGN, SCHIP1, SCIMP, SCIN, SCLT1, SCLY, SCMH1, SCML1, SCML2, SCML4, SCN10A, SCN11A, SCN1A, SCN1B, SCN2A,
SCN2B, SCN3A, SCN3B, SCN4A, SCN4B, SCN5A, SCN7A, SCN9A, SCNM1, SCNN1A, SCNN1B, SCNN1D, SCNN1G, SCO1, SCO2, SCOC, SCP2, SCPEP1, SCRG1, SCRIB, SCRN1, SCRN2, SCRN3, SCRT1, SCTR,
SCUBE3, SCYL1, SCYL2, SCYL3, SDAD1, SDC1, SDC2, SDC3, SDC4, SDCBP, SDCBP2, SDCCAG8, SDE2, SDF2, SDF2L1, SDF4, SDHA, SDHAF1, SDHAF2, SDHAF3, SDHB, SDHC, SDHD, SDIM1, SDK1,
SDK2, SDR16C5, SDR39U1, SDR42E1, SDR9C7, SDS, SDSL, SEC11A, SEC11C, SEC13, SEC14L1, SEC14L2, SEC14L4, SEC14L5, SEC16A, SEC16B, SEC22A, SEC22C, SEC23A, SEC23B, SEC23IP, SEC24A, SEC24B, SEC24C, SEC24D,
SEC31A, SEC31B, SEC61A1, SEC61A2, SEC61B, SEC61G, SEC62, SEC63, SECISBP2, SECISBP2L, SECTM1, SEH1L, SEL1L, SEL1L2, SEL1L3, SELE, SELENBP1, SELENOH, SELENOI, SELENOM, SELENON, SELENOP, SELENOS, SELENOW, SELL,
SELP, SELPLG, SEM1, SEMA3A, SEMA3C, SEMA3D, SEMA3E, SEMA3F, SEMA3G, SEMA4A, SEMA4B, SEMA4C, SEMA4D, SEMA4F, SEMA4G, SEMA5B, SEMA6A, SEMA6B, SEMA6C, SEMA6D, SEMA7A, SEMG1, SEMG2, SENP1, SENP2,
SENP3, SENP5, SENP6, SENP7, SENP8, SEPHS1, SEPHS2, SEPSECS, SEPTIN1, SEPTIN10, SEPTIN11, SEPTIN12, SEPTIN14, SEPTIN2, SEPTIN3, SEPTIN4, SEPTIN5, SEPTIN6, SEPTIN7, SEPTIN8, SERAC1, SERBP1, SERF1A, SERF1B, SERF2,
SERGEF, SERHL2, SERINC1, SERINC2, SERINC3, SERINC4, SERINC5, SERP1, SERP2, SERPINA1, SERPINA10, SERPINA12, SERPINA3, SERPINA4, SERPINA5, SERPINA6, SERPINA7, SERPINA9, SERPINB1, SERPINB10, SERPINB13, SERPINB2, SERPINB3, SERPINB4, SERPINB5,
SERPINB6, SERPINB7, SERPINB8, SERPINB9, SERPINC1, SERPIND1, SERPINE1, SERPINE2, SERPINF1, SERPINF2, SERPING1, SERPINH1, SERPINI1, SERPINI2, SERTAD1, SERTAD2, SERTAD3, SERTAD4, SERTM1, SESN1, SESN2, SESN3, SESTD1, SET, SETBP1,
SETD1A, SETD1B, SETD2, SETD3, SETD4, SETD6, SETD7, SETD9, SETDB1, SETDB2, SETMAR, SETX, SEZ6, SEZ6L, SEZ6L2, SF1, SF3A1, SF3A2, SF3A3, SF3B1, SF3B2, SF3B3, SF3B5, SFI1, SFMBT1,
SFMBT2, SFN, SFPQ, SFR1, SFRP1, SFRP2, SFRP4, SFRP5, SFSWAP, SFT2D2, SFTA3, SFTPA1, SFTPA2, SFTPB, SFTPC, SFTPD, SFXN1, SFXN2, SFXN3, SFXN4, SFXN5, SG223_HUMAN, SGCA, SGCB, SGCD,
SGCE, SGCZ, SGF29, SGIP1, SGK1, SGK2, SGK3, SGMS1, SGMS2, SGO1, SGO2, SGPL1, SGPP1, SGPP2, SGSH, SGSM1, SGSM2, SGSM3, SGTA, SH2B1, SH2B3, SH2D1A, SH2D1B, SH2D2A, SH2D3A,
SH2D3C, SH2D4A, SH2D5, SH2D6, SH3BGR, SH3BGRL, SH3BGRL2, SH3BGRL3, SH3BP1, SH3BP2, SH3BP4, SH3BP5, SH3BP5L, SH3D19, SH3GL1, SH3GL2, SH3GL3, SH3GLB1, SH3GLB2, SH3KBP1, SH3PXD2A, SH3PXD2B, SH3RF1, SH3RF2, SH3RF3
